TP63 30713093 ChIP-Seq Epithelial Human Tongue SCC
Homo sapiens, Enrichr library ChEA 2022

Study: PMID:30713093
Set type: target genes near binding peaks of a transcription factor in ChIP experiments
Resource: https://maayanlab.cloud/chea3/

Genes (2100):
AASDH, ABCA13, ABCA4, ABCA5, ABCA7, ABCC10, ABCC12, ABCG2, ABHD2, ABHD4, ABLIM1, ABLIM2, ABR, ABTB2, ACIN1, ACKR3, ACOT11, ACOT7, ACP5, ACP7, ACSF2, ACSL5, ACSS1, ACTL7A, ACTR2,
ACVR2B, ACY3, ACYP1, ADAM12, ADAM17, ADAM28, ADAM8, ADAMTSL2, ADAP1, ADGRD2, ADGRF4, ADGRG1, ADGRG5, ADIG, ADIRF, ADO, ADPRHL1, ADRB2, ADRM1, AEN, AFAP1L1, AFAP1L2, AGAP3, AGBL5, AGPAT3,
AGR2, AHCY, AHNAK, AIFM2, AIFM3, AIG1, AIMP2, AJUBA, AK1, AKAP3, AKAP8, AKNA, AKR1B10, ALDH1L1, ALDH3A1, ALDH3B1, ALDH3B2, ALDH7A1, ALG10, ALG10B, ALG6, ALKBH5, ALOX12, ALOX12B, ALOXE3,
ALPP, AMACR, AMBP, AMOTL1, ANAPC10, ANAPC13, ANAPC15, ANAPC16, ANAPC4, ANAPC5, ANGPTL4, ANKRA2, ANKRD11, ANKRD2, ANKRD22, ANKRD37, ANKRD42, ANKRD53, ANKRD65, ANKS6, ANO1, ANOS1, ANXA11, ANXA9, AOPEP,
AP2A1, AP2B1, AP2M1, AP5B1, AP5S1, APBA1, APOBEC3B, APOBEC3C, APOBEC3H, APOD, AQP10, AQP3, AQP6, AQR, ARAP1, ARAP3, ARFGAP3, ARFGEF2, ARHGAP10, ARHGAP12, ARHGAP21, ARHGAP24, ARHGAP25, ARHGAP27, ARHGDIB,
ARHGEF10L, ARHGEF16, ARHGEF19, ARHGEF4, ARID5A, ARID5B, ARIH1, ARK2C, ARL14EP, ARL4A, ARL4C, ARL6, ARL6IP5, ARL8A, ARPC5L, ARRDC1, ARX, ASB2, ASB8, ASB9, ASCC3, ASH1L, ASPH, ASPHD1, ASTN2,
ATAD1, ATAD2, ATF1, ATF3, ATG16L2, ATG4C, ATG7, ATG9A, ATOH1, ATP2A2, ATP2B3, ATP2B4, ATP5F1B, ATP6V0A1, ATXN1L, AXIN1, AXIN2, AXL, AZIN1, B3GNT5, B3GNT7, B4GALT1, BABAM1, BAG4, BAHD1,
BANF2, BAP1, BAX, BBC3, BBOX1, BCAM, BCAR3, BCAS1, BCAS3, BCL10, BCL11A, BCL2L11, BCL2L2, BCL6, BCL9L, BCR, BDKRB1, BDKRB2, BEST3, BET1, BFSP1, BHLHE40, BHLHE41, BIRC3, BLCAP,
BLNK, BLOC1S1, BLOC1S2, BMERB1, BMP4, BMS1, BMX, BNC1, BRD1, BRD2, BRINP2, BRMS1L, BTG1, BTN3A3, BTNL8, BTRC, BUB1B, C1D, C1R, C2CD5, CACNA1C, CACNA1D, CACNA2D4, CALD1, CALML3,
CAMK2G, CAMKK1, CAMKK2, CAMP, CAPG, CAPN10, CAPN2, CAPN8, CARD10, CARD14, CASP8, CAST, CASTOR1, CATSPER2, CATSPER4, CAV1, CAV2, CAVIN2, CBLC, CBR4, CCAR1, CCDC117, CCDC146, CCDC152, CCDC154,
CCDC159, CCDC163, CCDC191, CCDC200, CCDC24, CCDC33, CCDC34, CCDC39, CCDC59, CCDC60, CCDC63, CCDC85C, CCDC88B, CCDC90B, CCL27, CCM2, CCN3, CCN4, CCN5, CCNC, CCNG1, CCNT1, CCPG1, CCR3, CCT6B,
CD151, CD164, CD55, CD82, CD9, CDA, CDC123, CDC14B, CDH23, CDHR2, CDIPT, CDK10, CDK3, CDKN1A, CDKN1B, CDS1, CDYL, CEBPZ, CEBPZOS, CEL, CELA3A, CELF1, CELF2, CELF6, CENPP,
CENPW, CEP120, CEP162, CEP44, CEP57, CEP57L1, CEP68, CERK, CFAP20, CFAP45, CFAP65, CFAP70, CFAP77, CFAP99, CFLAR, CGB7, CGGBP1, CHAC1, CHCHD1, CHCHD5, CHD7, CHIC1, CHIT1, CHMP1A, CHMP3,
CHN1, CHRNB1, CHRNG, CHST15, CHSY1, CIAO2A, CIB1, CIMAP1C, CIMAP3, CIMIP2C, CIT, CITED2, CIZ1, CKAP2, CLCC1, CLCF1, CLDN12, CLDN2, CLDN23, CLDN25, CLDN7, CLEC7A, CLP1, CLSTN1, CMBL,
CMIP, CNGA4, CNNM4, CNOT12, CNPY3, CNTNAP3B, COBLL1, COG4, COG7, COIL, COL12A1, COL13A1, COL16A1, COL17A1, COL18A1, COL2A1, COL4A5, COL4A6, COL7A1, COPS7A, COQ10B, COQ8B, CORO2A, CORO7-PAM16, COX20,
COX6B2, CPNE2, CPNE8, CRABP2, CRACD, CREB5, CRIP2, CRLF3, CRTAC1, CRYAB, CRYBG2, CSAD, CSK, CSNK1A1, CSNK1E, CSNK1G2, CSNK2A3, CSRP1, CST3, CST5, CST9, CSTF2, CSTF2T, CTDSP1, CTH,
CTIF, CTSH, CTSK, CTTN, CUEDC1, CUL4A, CUL4B, CUL9, CWC25, CXCL11, CXCR2, CYB5B, CYFIP1, CYP11A1, CYP27B1, CYP2W1, CYP4F11, CYREN, CYSRT1, CYTH4, DAPP1, DBN1, DBNDD1, DBR1, DBT,
DCAF17, DCAF5, DCP1B, DCTN4, DCTN6, DCUN1D5, DDB2, DDR1, DDX39B, DDX3X, DDX59, DEF6, DENND1B, DENND2B, DENND3, DEPP1, DET1, DFFB, DGCR6, DGKA, DGKD, DGKH, DGKZ, DGLUCY, DGUOK,
DHRS1, DHRS3, DHRS7B, DHX36, DHX8, DICER1, DIP2A, DIP2C, DIPK1A, DLC1, DLG5, DLGAP4, DLX3, DMAC2L, DMAP1, DMXL2, DNAAF3, DNAAF5, DNAH3, DNAH5, DNAJC16, DNHD1, DNMT3A, DOC2B, DOCK9,
DOK7, DPEP1, DPH1, DPY19L4, DQX1, DRAM1, DSC1, DSC3, DSG2, DUOX1, DUS3L, DUSP1, DUSP14, DUSP2, DUSP6, DUSP9, DYNC1H1, DYNC2H1, DYNC2LI1, DYNLRB1, DYRK2, DYRK3, DZIP1, E2F7, EBAG9,
EBNA1BP2, ECHDC2, EDAR, EDARADD, EDN1, EDNRA, EED, EEF1G, EFCAB7, EFNA1, EFS, EGFR, EGR3, EHD1, EHMT1, EIF2A, EIF2B2, EIF2B5, EIF2S2, EIF3D, EIF3E, EIF3M, EIF4A2, EIF4G1, EIF5A2,
EIF6, ELAC2, ELAVL2, ELAVL3, ELF3, ELF4, ELK3, ELL3, ELMO2, ELMOD3, ELOVL3, ELOVL5, ELOVL6, ELP4, EMC7, EMILIN2, EML2, EMP1, EN1, ENKUR, ENO1, EOGT, EPB41, EPB41L4A, EPB42,
EPHA2, EPHB1, EPHB4, EPHB6, EPN3, EPS8, EPS8L2, ERAL1, ERAP1, ERCC1, ERCC6L2, ERGIC1, ERGIC2, ESRP1, ESRRA, ESYT2, ETNK1, ETV1, ETV4, EVPL, EVPLL, EXD2, EXO5, EXOC4, EXOC7,
EXOSC3, EXOSC6, EXOSC9, EXTL3, F11R, F13A1, FAAP20, FABP5, FAF2, FAM110A, FAM110C, FAM110D, FAM13C, FAM163B, FAM168A, FAM178B, FAM185A, FAM193A, FAM193B, FAM76A, FAM78A, FAM89B, FAN1, FANCI, FAS,
FASTKD4, FBLIM1, FBLN2, FBLN7, FBN2, FBXO25, FBXO27, FBXO33, FBXO34, FBXO39, FBXO4, FBXW11, FCHO2, FCHSD2, FDPS, FDXR, FER, FERMT1, FETUB, FGD2, FGF1, FGF8, FGFR2, FGR, FHAD1,
FHOD3, FILIP1L, FKBP14, FLI1, FLT1, FMN1, FMR1, FOCAD, FOS, FOSL2, FOXK2, FOXN1, FOXN2, FOXO3, FOXP1, FOXS1, FRK, FRMD4B, FRMD6, FRMD8, FRMPD2, FSTL4, FXYD2, FXYD3, FXYD5,
FZD6, FZR1, GABPB1, GABRR1, GAD1, GAK, GAL3ST4, GALNT15, GALNT5, GALT, GANC, GAPDH, GAS7, GATA2, GATB, GBE1, GCK, GCNT2, GCSAM, GDF15, GFM2, GGT6, GHRH, GHSR, GIGYF1,
GJB2, GJB5, GJB7, GLCCI1, GLE1, GLI1, GLS2, GLT1D1, GM2A, GMPR2, GNA15, GNAI1, GNAI3, GNB5, GNGT1, GNL1, GNL3, GNPDA1, GOLGB1, GOLIM4, GOT1, GOT2, GPANK1, GPATCH3, GPATCH4,
GPC1, GPD1L, GPN3, GPR107, GPR108, GPR149, GPR19, GPR55, GPRC5B, GPRC5C, GPSM3, GPT, GPX1, GPX2, GPX4, GRAMD1A, GREB1, GRHL2, GRHL3, GRIP2, GRK2, GRK6, GRN, GSDMA, GSK3A,
GSS, GTF2A2, GTF2H4, GTF3C3, GTF3C4, GTF3C5, GTPBP8, GUCA2A, GYG1, H1-2, H1-4, H1-5, H2AC8, H2BC10, H2BC7, H4C1, H4C12, H4C13, H4C2, H4C8, HABP2, HACD1, HACD3, HACL2, HAUS5,
HBEGF, HBP1, HCAR2, HCAR3, HCLS1, HCRTR2, HDAC5, HDHD5, HDLBP, HEG1, HELB, HELLS, HEMK2, HES1, HHAT, HIGD2A, HIPK3, HIVEP2, HK1, HKDC1, HMGA2, HMGB1, HMGB2, HMGN4, HMOX2,
HNRNPA1, HNRNPA1L2, HNRNPF, HOGA1, HOMER1, HOMER3, HOXA9, HOXC10, HOXC12, HOXC4, HOXD11, HRCT1, HRH1, HSD17B3, HSD17B8, HSH2D, HSP90AB1, HSPA1B, HSPA4L, HSPA9, HSPB3, HSPB8, HSPD1, HYAL4, HYLS1,
HYPK, IARS1, ICAM4, ICAM5, ICE2, IDH3B, IDUA, IER3, IFI27, IFI27L2, IFITM1, IFITM3, IFT22, IFT43, IFT70B, IGFBP7, IGSF1, IGSF21, IGSF9, IGSF9B, IKBKB, IKBKG, IL16, IL17RE, IL1RAP,
IL1RN, IL24, IL36R, IL38, ILDR1, IMP3, INA, INAVA, INF2, INHBA, INO80B, INPP4B, INPP5B, INSYN1, INTS12, IP6K1, IQCE, IQCJ-SCHIP1, IRAK1BP1, IRF2BP1, IRF6, IRGM, IRX4, ISCU, ISM2,
ISYNA1, ITFG2, ITGAE, ITGAM, ITGAV, ITGB1, ITGB4, ITIH4, ITPR1, ITPRIP, IZUMO1R, JADE2, JMJD7, JMJD8, JOSD1, JUNB, JUP, KANK1, KANK3, KANSL2, KAZN, KCNA7, KCNC3, KCNIP2, KCNJ12,
KCNJ15, KCNJ4, KCNK10, KCNN4, KCTD1, KDM2A, KDM4A, KDM6B, KHDC1, KHNYN, KIAA1217, KIAA1671, KIF11, KIF20B, KIF25, KLF10, KLF7, KLHDC7A, KLHL26, KLHL29, KLHL33, KLHL6, KLK11, KLK6, KLK9,
KLLN, KMT2A, KPNA6, KPRP, KRABD3, KREMEN1, KREMEN2, KRIT1, KRT13, KRT14, KRT15, KRT17, KRT19, KRT33A, KRT5, KRT6A, KRT7, KRT75, KRT8, KRT80, KSR1, KXD1, LAMA3, LAMB3, LAMP3,
LAMTOR1, LAPTM4A, LAX1, LBH, LCE1B, LCE1C, LCE1E, LCE1F, LCE3E, LCK, LCN15, LCN2, LDLRAP1, LGALS7B, LGR6, LHFPL1, LHX1, LIMS1, LIMS2, LLPH, LMAN2, LMNA, LMNTD1, LNPEP, LOC391322,
LOC728743, LOC729966, LONP2, LOXL4, LPCAT3, LPP, LPXN, LRGUK, LRP1, LRRC1, LRRC74B, LRRC75B, LRRK1, LRTOMT, LSP1, LSR, LTB4R2, LTBP3, LTBP4, LTBR, LTK, LTO1, LY6K, LYN, LYPD6,
LYPLA1, LYSMD1, LYSMD4, LZTFL1, LZTS2, MAB21L4, MACF1, MACROD2, MADCAM1, MAFK, MAGOHB, MALL, MAMDC2, MAP1LC3B2, MAP2, MAP2K2, MAP2K3, MAP3K9, MAP6D1, MAP7, MAP7D1, MAP7D2, MAPK10, MAPK12, MAPK13,
MAPKAP1, MARK2, MARK4, MASP1, MAST4, MAT1A, MATN2, MATR3, MBD6, MBNL2, MBNL3, MC2R, MCAM, MCC, MCCC2, MCEE, MCRS1, MDC1, MDH1, MDM2, MDP1, MECOM, MED18, MED24, MEF2A,
MEF2D, MEGF6, MEPE, MET, METAP1, METAP2, METTL17, METTL21A, METTL3, MFAP3L, MFHAS1, MFN2, MGAT1, MGAT5B, MGME1, MGST2, MIA3, MIB2, MICAL2, MICAL3, MICALL1, MICALL2, MID1, MID1IP1, MIF,
MINDY3, MIS12, MKRN2, MKRN3, MLF2, MMADHC, MMP2, MMP7, MMS19, MNAT1, MND1, MORC4, MOV10L1, MPZL2, MR1, MRE11, MRGBP, MROH6, MRPL18, MRPL24, MRPL27, MRPL30, MRPL34, MRPL38, MRPL4,
MRPL42, MRPL49, MRPS14, MRPS16, MRPS22, MRPS33, MRPS9, MRTFB, MSH4, MSRA, MT1A, MTA1, MTBP, MTFP1, MTFR2, MTHFR, MTLN, MTPAP, MTUS2, MTX3, MUC17, MUC2, MUS81, MVB12B, MXI1,
MXRA5, MYH9, MYL10, MYL12B, MYL2, MYL5, MYL6, MYLK, MYLK3, MYNN, MYO5A, MYO6, MYOM2, MYOM3, MYORG, MYT1, N4BP1, N4BP2L2, NAA40, NACA, NACAD, NADSYN1, NANP, NAP1L4, NAPRT,
NAPSA, NAV2, NAXD, NBEA, NBEAL2, NBPF1, NBPF3, NCAPH2, NCBP1, NCF4, NCK1, NCKAP5, NCOR1, NCOR2, NCS1, NCSTN, NDC1, NDE1, NDRG1, NDST1, NDUFA2, NDUFS8, NECAP1, NECTIN4, NEDD4L,
NEDD9, NEK8, NFATC1, NFATC2, NFATC4, NFIA, NFIX, NFKBIZ, NFRKB, NGDN, NHS, NIBAN2, NIPAL3, NISCH, NKAIN2, NKAIN4, NLRC5, NLRP1, NME1-NME2, NME9, NMNAT2, NMNAT3, NOC3L, NOD2, NODAL,
NOP53, NOP58, NPAT, NPC1L1, NPC2, NPR3, NPRL2, NR1H3, NR2C2AP, NRARP, NRM, NRXN3, NSG2, NT5DC3, NT5E, NTF4, NTN4, NTRK1, NUCKS1, NUDT11, NUDT18, NUDT22, NUDT8, NUMA1, NUP35,
NUP62CL, NUP88, NUPR1, NUPR2, NUTM1, NVL, NWD1, NXN, NYAP1, OAS2, OAS3, OBI1, OCIAD1, OGFOD1, OLFM2, OLIG2, OR1N2, ORC4, OS9, OSBPL10, OSBPL1A, OSBPL5, OSBPL6, OSGEP, OSGIN1,
OSMR, OST4, OTUB1, OVOL1, OVOL2, P2RX6, P2RY1, P2RY6, P4HTM, PACS1, PADI3, PAFAH2, PAK5, PALD1, PALLD, PALMD, PANK1, PANK4, PAOX, PAQR7, PARD6B, PARP10, PARP16, PCDH1, PCGF1,
PCID2, PCK2, PCNA, PCNP, PCSK5, PCYT1B, PDCL3, PDE2A, PDE4C, PDE4D, PDE7B, PDGFRL, PDPN, PDSS1, PER1, PERP, PEX12, PEX5, PFDN5, PFKFB3, PFKP, PGRMC2, PHLDA3, PHLDB1, PHLDB2,
PIAS3, PICALM, PIGB, PIGT, PIGW, PIK3C2B, PIP5K1A, PIPOX, PITPNB, PITPNM1, PIWIL2, PKM, PKNOX2, PKP4, PLA2G4D, PLAAT2, PLAAT3, PLAT, PLB1, PLBD1, PLCB1, PLCD4, PLCXD2, PLEC, PLEKHB1,
PLEKHF1, PLEKHG1, PLEKHG3, PLEKHG5, PLEKHG6, PLEKHM1, PLGRKT, PLK3, PLK5, PLTP, PLXDC1, PLXNA2, PLXNB1, PLXNB3, PLXNC1, PMAIP1, PMEPA1, PML, PMVK, PNPLA1, POLA2, POLI, POLR1A, POLR2D, POLR2K,
POLR2M, POLR3A, POLR3B, POLR3G, POM121C, POR, POT1, POU2F3, POU3F1, POU3F2, POU6F2, PPARGC1A, PPARGC1B, PPFIBP1, PPFIBP2, PPIC, PPIE, PPIG, PPIH, PPM1D, PPM1L, PPME1, PPP1CA, PPP1CC, PPP1R10,
PPP1R11, PPP1R13L, PPP1R14C, PPP1R15A, PPP1R18, PPP1R1B, PPP2R1A, PPP2R1B, PPP2R2C, PPP2R3C, PPP2R5A, PPP4R3A, PPP6C, PPT2, PRAG1, PRAP1, PRDM1, PRDM11, PRDM16, PREX1, PRICKLE3, PRIM2, PRKAB1, PRKCE, PRKCSH,
PRKG2, PRKN, PRMT8, PRMT9, PRNP, PROC, PROCR, PROM2, PROX1, PRPF18, PRPF6, PRR11, PRR21, PRRG2, PRSS22, PRSS56, PRXL2A, PSAP, PSAT1, PSMA1, PSMA6, PSMB6, PSMB7, PSMC3IP, PSMC4,
PSMD7, PSMD8, PSORS1C1, PSTPIP1, PTAFR, PTBP3, PTCHD4, PTGES3, PTGS1, PTGS2, PTH2R, PTK6, PTP4A1, PTPA, PTPN3, PTPRE, PTPRF, PTPRN, PTPRS, PTTG1, PURB, PUS10, PWP1, PXK, PXN,
PYCR2, PYGM, PYROXD2, QRFP, QSER1, QTRT2, RAB1A, RAB27B, RAB3IP, RAB40C, RABEPK, RABGAP1, RABGAP1L, RABGGTA, RAET1E, RAET1L, RALB, RALGDS, RAN, RANBP3, RANGAP1, RAP2B, RAPGEF3, RAPGEF4, RAPGEF5,
RAPGEFL1, RARA, RARG, RARRES1, RARS1, RASA3, RASD2, RASGRF1, RASGRP3, RASSF10, RASSF4, RAVER1, RB1, RBBP8NL, RBL1, RBM17, RBM23, RBM34, RBM38, RBM4, RBM41, RBM43, RBM4B, RBM6, RBMXL1,
RCC1L, RCC2, RCCD1, RCOR2, RCOR3, RDH11, RDH13, RDH14, RDH16, RDH8, RDX, RELL1, RELT, REPIN1, RERE, REV3L, RFFL, RFX7, RGL2, RGMA, RGS12, RGS16, RGS20, RGS3, RHOBTB2,
RHOD, RIBC2, RIMBP2, RIMS2, RIN1, RIN2, RIN3, RIOK2, RIPOR3, RMND5B, RNASE7, RND1, RNF130, RNF144B, RNF187, RNF20, RNF216, RNF220, RNF225, RNF25, RNF39, RNF43, RNH1, RNPC3, RNPEPL1,
RP1L1, RPF2, RPL21, RPL23A, RPL24, RPL27, RPL36A, RPL37, RPL38, RPN2, RPP25L, RPP30, RPS11, RPS14, RPS18, RPS21, RPS24, RPS26, RPS27L, RPS29, RPS6KA1, RPS6KL1, RPS8, RRM1, RRN3,
RRP15, RSRC2, RTL8A, RTN4RL2, RTTN, RUNDC3A, RWDD1, RXRA, S100A13, S100A14, S100A16, S100A2, S100A3, S100PBP, S1PR4, SAA1, SAC3D1, SACK1B, SACK1H, SAMD1, SAMD9, SAP30BP, SART3, SASH1, SASS6,
SBF1, SBF2, SCAMP1, SCN4A, SCN4B, SCNN1A, SCRIB, SDC1, SDCBP2, SDR16C5, SDR9C7, SEC14L2, SEC14L5, SEC22A, SEC23B, SEC31B, SEC61A1, SECTM1, SEH1L, SEMA3B, SEMA3F, SEMA4A, SEMA4D, SEMA6A, SENP6,
SEPTIN2, SEPTIN9, SERPINA3, SERPINB5, SERPINE1, SESN1, SF3A3, SF3B5, SFN, SFTA2, SFTPD, SFXN1, SFXN5, SGMS1, SGO2, SH2D4A, SH2D4B, SH3BGRL3, SH3BP1, SH3BP4, SH3RF2, SH3TC1, SH3TC2, SHC1, SHC3,
SHF, SHISAL1, SHLD2, SHROOM2, SIN3A, SIN3B, SINHCAF, SIRPA, SKAP2, SLA2, SLC12A6, SLC13A3, SLC16A7, SLC1A4, SLC1A5, SLC20A1, SLC22A11, SLC22A14, SLC22A23, SLC22A8, SLC25A25, SLC25A28, SLC25A29, SLC25A34, SLC25A45,
SLC27A1, SLC27A3, SLC27A5, SLC2A2, SLC2A4, SLC2A4RG, SLC2A9, SLC35D1, SLC35D4, SLC35G5, SLC37A2, SLC38A6, SLC41A3, SLC43A3, SLC44A2, SLC44A5, SLC45A4, SLC46A1, SLC47A2, SLC4A11, SLC50A1, SLC52A1, SLC52A3, SLC5A10, SLC60A2,
SLC67A1, SLC6A13, SLC6A2, SLC6A9, SLC7A5, SLC8B1, SLC9A1, SLCO1A2, SLFN12, SLFN12L, SLFN5, SMAD3, SMARCAD1, SMIM32, SMIM35, SMOX, SMYD2, SNAI3, SNCAIP, SNRNP27, SNRNP35, SNX14, SNX2, SOST, SOX14,
SOX6, SOX7, SP100, SP110, SP140L, SP3, SPA17, SPATA2, SPDL1, SPPL2A, SPRY4, SPTBN5, SRA1, SRBD1, SRCAP, SREK1IP1, SRFBP1, SRGAP3, SRP68, SRSF1, SS18L1, SSR4, SSTR5, ST3GAL4, ST6GALNAC1,
ST6GALNAC2, STAM, STAP2, STARD13, STAT3, STAT5A, STAT6, STIL, STK40, STMN1, STMN3, STRA6, STRADA, STT3A, STX10, STX12, STX16, STYK1, SULF1, SULF2, SULT1A1, SUN1, SUN2, SUOX, SUPT7L,
SVIL, SYDE2, SYK, SYNE1, SYNJ2, SYNPO, SYT1, SYT12, SYT8, SZRD1, TACC1, TACR2, TADA2A, TAF1A, TAF6, TAGLN2, TAGLN3, TANC1, TANK, TAP1, TAPBP, TAPBPL, TARBP2, TARS1, TBC1D10A,
TBC1D12, TBC1D14, TBC1D19, TBC1D22A, TBC1D22B, TBC1D31, TBC1D9, TBCC, TBCK, TBL1X, TBL3, TCAIM, TCEANC, TCF4, TCF7, TCP11L2, TDP1, TEKT2, TEKT3, TELO2, TENM2, TENT2, TERT, TEX2, TFAM,
TFAP2A, TFEB, TFPI, TG, TGIF1, TGM1, THBD, THBS2, THOC6, TIMM10, TINAGL1, TJP2, TK2, TLCD4-RWDD3, TLDC2, TM4SF19, TMA16, TMBIM1, TMBIM6, TMC4, TMC6, TMCC1, TMCC2, TMCO4, TMED1,
TMEM101, TMEM107, TMEM117, TMEM119, TMEM123, TMEM14C, TMEM154, TMEM17, TMEM179B, TMEM185B, TMEM237, TMEM247, TMEM250, TMEM255A, TMEM272, TMEM37, TMEM40, TMEM59L, TMEM68, TMEM95, TMPRSS13, TMPRSS4, TMTC2, TMX4, TNC,
TNFAIP1, TNFRSF10A, TNFRSF10C, TNFRSF10D, TNFRSF17, TNFRSF1A, TNFSF12-TNFSF13, TNFSF15, TNFSF8, TNK2, TNN, TNNI3, TNNT3, TNPO3, TNRC18, TNS1, TNS3, TNS4, TNXB, TOMM20L, TONSL, TOR1A, TOX2, TP53, TP53BP1,
TP53I11, TP53I3, TP53INP1, TP73, TPD52L1, TPM4, TPRG1, TRAF2, TRAF3IP2, TRAF4, TRAK1, TRAPPC3, TREM2, TREML1, TRERF1, TRIAP1, TRIB1, TRIM16, TRIM21, TRIM29, TRIM56, TRIM6, TRIM7, TRIM8, TRIO,
TRIP4, TRIP6, TRMT112, TRPM1, TRPM6, TRPM7, TRPV1, TRPV3, TRUB1, TSC22D3, TSFM, TSKU, TSPAN14, TSPAN31, TSPAN4, TSPAN5, TSPAN9, TSPEAR, TSSK2, TTC7B, TTLL5, TTLL9, TUBA1C, TUBB3, TUBB4B,
TUFT1, TUSC1, TUT1, TXLNA, TXNRD2, TYK2, TYSND1, TYW2, UBASH3B, UBB, UBC, UBE2J2, UBR1, UBR4, UBXN2A, UFM1, UFSP1, UFSP2, UGGT1, UGT1A5, UGT1A6, UIMC1, UNC13D, UNC45A, UNK,
UQCC1, UQCC5, URI1, URM1, USO1, USP15, USP31, USP48, USP7, USPL1, UTP14A, UTP23, UTP25, UVSSA, VAC14, VARS2, VBP1, VCP, VCPIP1, VDAC1, VDAC2, VDR, VEPH1, VEZT, VIM,
VOPP1, VPS25, VPS33B, VPS35, VPS4B, VPS50, VPS54, VSIR, VSNL1, VTA1, VTCN1, VWA1, VWA5B2, VWA7, VWF, WBP1, WBP4, WDFY2, WDPCP, WDR27, WDR36, WDR37, WDR46, WDR5B, WDR70,
WDR72, WDR75, WDR81, WIPI2, WNT16, WNT5B, WNT7B, WRNIP1, WSB2, XAF1, XPC, XRRA1, XTBD1, YAP1, YES1, YIPF1, YIPF6, YME1L1, YPEL5, YTHDF1, ZBBX, ZBED11, ZBP1, ZBTB25, ZBTB45,
ZBTB48, ZC3H12A, ZC3H12C, ZC3H12D, ZC3H6, ZC3HAV1, ZCCHC7, ZCCHC8, ZDHHC11, ZDHHC5, ZDHHC9, ZFAT, ZFP64, ZFP90, ZFPM1, ZFR2, ZFYVE1, ZFYVE16, ZKSCAN5, ZMIZ1, ZMIZ2, ZMPSTE24, ZMYND8, ZNF133, ZNF165,
ZNF189, ZNF202, ZNF219, ZNF230, ZNF233, ZNF239, ZNF25, ZNF273, ZNF282, ZNF283, ZNF383, ZNF398, ZNF420, ZNF430, ZNF438, ZNF441, ZNF442, ZNF503, ZNF513, ZNF518B, ZNF544, ZNF562, ZNF564, ZNF571, ZNF572,
ZNF575, ZNF576, ZNF581, ZNF584, ZNF586, ZNF600, ZNF616, ZNF618, ZNF638, ZNF675, ZNF689, ZNF70, ZNF74, ZNF750, ZNF785, ZNF79, ZNF836, ZNF84, ZNF850, ZP3, ZSCAN10, ZSCAN20, ZSCAN31, ZSWIM4, ZXDB
